Organism: Homo sapiens
Source: Probes & Drugs

Targets (4):
- BIRC2 (baculoviral IAP repeat containing 2): antagonist; biochemical pActivity 8.82; cellular pActivity 8.82
- BIRC3 (baculoviral IAP repeat containing 3): antagonist; biochemical pActivity 8.38; cellular pActivity 7.89
- BIRC8 (baculoviral IAP repeat containing 8): cellular pActivity 8.38
- XIAP (X-linked inhibitor of apoptosis): antagonist; biochemical pActivity 7.59; cellular pActivity 6.7

Compound: SM-337
